Gene set: reproductive organ benign neoplasm
Species: Homo sapiens
Database: Harmonizome dataset DISEASES Text-mining Gene-Disease Association Evidence Scores
Description: An organ system benign neoplasm that is located_in reproductive system organs. (Human Disease Ontology, DOID_0050622)
Set type: disease
Association: gene-disease associations from automated text-mining of biomedical literature
Measurement: association by text-mining

Genes (391):
GNRH1, PGR, ESR1, HMGA2, MED12, CALB2, NR5A2, INHA, RAD51B, FH, IVL, AFP, HSD3B1, FAM9A, NR5A1, UPK3A, MLANA, ZSCAN12, PTHLH, PCNA, NFE2L1, CPXCR1, TSC2, DICER1, CALD1,
KLK3, BOD1, WT1, IGF1, KPNA6, CHRAC1, KRT7, COMT, ISOC1, ENO2, TP53, SYP, LHFPL3, MAP1LC3C, VCAN, DCAF5, POMC, TNRC6B, KLF11, ORC5, TTF1, PTH, ADH1A, COG5, AR,
AHRR, KRT20, PPP2R1A, ESR2, TRIP6, CRABP2, PCP4, CYP19A1, CDK19, ACP3, AP1S2, PCOLCE, VBP1, COX6C, CMTM5, PIWIL4, SLC7A8, MAPK12, LHFPL6, HAVCR2, SMUG1, FN1, NXF5, GDF10, HSD17B6,
CCNG1, KIF5C, TGFB3, CLEC2A, BCL2, GPER1, CD99, PRKAR1A, CYP17A1, TET3, PLAAT3, CD34, RGS7, RB1, KRT8, CYP1A1, GAST, LHCGR, JAZF1, SHBG, HSD17B1P1, LAMB1, ALPP, TAF1L, YWHAE,
ALPG, ALPL, CTNNB1, TSC1, DNER, MIR363, HNRNPM, SUZ12, CYP2B6, SRY, SULT2A1, GLRA1, FMOD, ARSH, TGFB1, CCND1, LPP, KRT5, FGF2, DLX6, LINC00207, UBA52, INSL3, CYP1B1, SPARCL1,
GRIA2, CHGA, BAX, PIK3R3, HMGA1, CKLF, DNTT, TAP1, OXTR, MIR217, ADM, NR2F1, CDK2, BET1, RXFP1, CYP21A2, MYBL1, YWHAG, HOXA4, ARID1A, POLE, EDN1, PEPD, IGF2, ETS2,
PTGER3, SERPINB5, GABRE, STK10, CRMP1, NCOR2, PROK1, CLDN3, NCBP1, NCAM1, RXFP2, CDK8, CCNC, BAG6, DLEC1, KITLG, TP63, GJA1, GHSR, SULT2B1, SPTB, MMP3, SMAD2, PLD1, BSG,
ATP5PO, PRL, TRPC4, SKI, CLDN18, TAB1, VAV2, INHBA, RAD51, ACTB, CYP2A13, EDNRA, AGTR2, SLC49A4, FLCN, CASP3, TET1, CTNNBIP1, VEGFA, CLDN4, TRPC6, SELE, CUX1, TGFBR2, DDX53,
MMP1, TIMP2, TRPM6, EGR1, BCAM, ACTG1, ACVR1B, AURKAIP1, HRAS, MXI1, FOXL2, ZNF217, CCNB2, ZYX, COL4A2, PTCH2, MLLT3, KRAS, THBD, ZBTB48, SMAD3, NR2F2, S100G, S100A1, PCDH11X,
PTGFR, SOX18, WNT7A, ESM1, LGALS7, CCL25, BCAN, HSD17B2, IL17B, IFITM1, NRAS, AKT1, FOS, DCX, TNXB, PLD2, HDAC8, NHS, STAR, PLAG1, POU5F1, KRT18, SEM1, CDX2, MUC5B,
PIK3CA, CXCL14, SDHA, CA6, STK11, PCNT, CISH, GZMM, PLOD1, PDLIM7, GPC3, SIRPA, SDHB, SCN10A, TSPY1, ST14, ZMPSTE24, PADI4, MAGEA4, F10, WFDC2, TSPY10, TSPY3, EDA, TNXA,
TXNDC9, S100P, DIO2, DNMT3A, S100A11, MIR137, LPO, TAF1, TNFRSF10B, PPP1R15A, CYLD, TOP3A, GDF15, LIFR, SLC7A5, EXO1, COL2A1, SLC16A1, DPT, CCN4, CYP26A1, COL1A1, CCN2, CAPN6, TIMP1,
LDHC, LTB4R, SLC3A2, TG, CALCRL, MTOR, TRPC3, LAMB3, GRB2, HPSE, CYGB, MAGEC1, ETS1, GNAS, ACTN4, MSLN, DKK1, HNF1B, BIRC5, CDKN2A, HGF, LAP3, WRN, ADCY2, AMH,
PER2, CDK1, OSM, VIM, PRRC2A, GATA3, PDPN, MMP8, F9, PDGFC, TRPM7, SRC, TYMP, EBAG9, MRI1, KCNJ8, SOX4, CASP4, YARS1, MMP2, CCR4, RHAG, TGFA, IFNA2, TRPC1,
AKAP13, SEPTIN5, IGFBP6, EBF1, SPHK1, MYF5, MCF2, MIB1, GFER, APP, FSHR, PAX8, AMACR, SELL, LGALS3, BRCA1, IGFBP1, IFNA21, SOX9, LPL, SLC17A5, IFNA17, LMNA, NKX2-1, FUT4,
FOXO1, CA9, C5AR1, PTEN, GATA4, F8, PPARG, CSH1, NTS, CD79A, LTF, CSH2, NPY, KIT, HSD17B1, SELENBP1
